Compounds and their targets, Probes & Drugs
Organism: Homo sapiens

Omidenepag isopropyl: PTGER2 (agonist; cellular pActivity 7.17; drug target); PTGER1 (agonist)
SIMENEPAG ISOPROPYL: PTGER2 (agonist; drug target)
TG8-260: PTGER2 (antagonist; biochemical pActivity 7.9)
TG7-171: PTGER2 (antagonist; biochemical pActivity 8.57)
PD179898: PTGER2 (biochemical pActivity 5.52); PTGDR (biochemical pActivity 5.12); PTGDR2 (cellular pActivity 6.81)
AAT-008: PTGER2 (biochemical pActivity 5.73); PTGER4 (biochemical pActivity 8.21; cellular pActivity 8.8)
PD180791: PTGER2 (biochemical pActivity 5.85); PTGER3 (biochemical pActivity 7.0); PTGER4 (biochemical pActivity 5.36)
CHEMBL3115074: PTGER2 (biochemical pActivity 5.86; cellular pActivity 5.81); PTGER4 (biochemical pActivity 6.9; cellular pActivity 7.39)
PD083554: PTGER2 (biochemical pActivity 5.96); PTGER3 (biochemical pActivity 7.72); PTGER4 (biochemical pActivity 5.37)
PD084539: PTGER2 (biochemical pActivity 6.0); PTGER4 (biochemical pActivity 5.77); PTGER3 (biochemical pActivity 7.39)
Palupiprant: PTGER2 (biochemical pActivity 6.03); PTGER4 (antagonist; biochemical pActivity 8.2; cellular pActivity 7.99)
CJ-42794: PTGER2 (biochemical pActivity 6.15); PTGER4 (antagonist; biochemical pActivity 8.51; cellular pActivity 8.0)
PINADOLINE: PTGER2 (biochemical pActivity 6.2)
ONO-AE1-437: PTGER2 (biochemical pActivity 6.21; cellular pActivity 5.6); PTGER3 (cellular pActivity 7.25); PTGER4 (agonist; biochemical pActivity 9.15; cellular pActivity 9.85)
BUTAPROST: PTGER2 (biochemical pActivity 6.24); PTGER3 (biochemical pActivity 5.78)
AH13205: PTGER2 (biochemical pActivity 6.62; cellular pActivity 6.3); PTGER4 (cellular pActivity 4.82); PTGER3 (biochemical pActivity 7.09; cellular pActivity 6.16)
BUTAPROST: PTGER2 (biochemical pActivity 6.96); RORC (biochemical pActivity 4.45); PTGIR (biochemical pActivity 7.43)
SETIPIPRANT: PTGER2 (cellular pActivity 5.58); PTGDR (antagonist; cellular pActivity 5.89); PTGDR2 (antagonist; biochemical pActivity 8.22; cellular pActivity 7.31; drug target)
PD133078: PTGER2 (cellular pActivity 7.55)
GEMEPROST: PTGER3 (agonist); PTGER2 (agonist)
GR 63799: PTGER3 (agonist, partial agonist; biochemical pActivity 8.32)
AY-23578: PTGER3 (agonist, partial agonist; biochemical pActivity 8.66); PTGER2 (agonist; biochemical pActivity 7.4); PTGER4 (agonist; biochemical pActivity 9.12)
FLUPROSTENOL: PTGER3 (agonist; biochemical pActivity 6.15; cellular pActivity 5.47); TBXA2R (agonist; biochemical pActivity 4.3); PTGFR (agonist; biochemical pActivity 8.6; cellular pActivity 8.44)
ONO-AE-248: PTGER3 (agonist; biochemical pActivity 6.17); PTGER2 (agonist; biochemical pActivity 5.4)
RALINEPAG: PTGER3 (agonist; biochemical pActivity 6.84)
isocarbacyclin: PTGER3 (agonist; biochemical pActivity 7.51); PTGER2 (agonist; biochemical pActivity 6.0); PTGIR (agonist; biochemical pActivity 7.8)
SC46275: PTGER3 (agonist; biochemical pActivity 8.74)
ONO-8711: PTGER3 (antagonist; biochemical pActivity 7.17); TBXA2R (antagonist; biochemical pActivity 7.1); PTGER1 (antagonist; biochemical pActivity 9.2)
ONO-AE2-227: PTGER3 (antagonist; biochemical pActivity 7.24); PTGER4 (antagonist; biochemical pActivity 8.57; cellular pActivity 8.15)
L-826,266: PTGER3 (antagonist; biochemical pActivity 8.72)
ONO-AE3-240: PTGER3 (antagonist; biochemical pActivity 9.2); PTGER4 (antagonist; biochemical pActivity 7.24)
ONO-AE5-599: PTGER3 (antagonist; biochemical pActivity 9.72)
CAY10684: PTGER3 (biochemical pActivity 4.42); PTGER4 (biochemical pActivity 8.51; cellular pActivity 9.1)
ZK118182: PTGER3 (biochemical pActivity 5.06)
PHXA85: PTGER3 (biochemical pActivity 5.1); PTGFR (biochemical pActivity 7.01)
PD183257: PTGER3 (biochemical pActivity 5.52; cellular pActivity 5.93); PTGER2 (biochemical pActivity 5.35; cellular pActivity 5.84); PTGER4 (biochemical pActivity 8.35; cellular pActivity 8.77)
BERAPROST: PTGER3 (biochemical pActivity 6.96); PTGIR (biochemical pActivity 7.8)
PD180817: PTGER3 (biochemical pActivity 7.0); PTGER2 (biochemical pActivity 5.85); PTGER4 (biochemical pActivity 5.36)
WAY-631454: PTGER3 (biochemical pActivity 7.0; cellular pActivity 7.1)
PD180792: PTGER3 (biochemical pActivity 7.17); PTGER4 (biochemical pActivity 5.21); PTGER2 (biochemical pActivity 5.6)
